Organism: Candida albicans SC5314
Source: Gene Ontology annotations
Aspect: biological process
Evidence codes: IEA electronic annotation

Genes annotated directly (2):
- YHB1 (Yhb1p): acts upstream of or within, IEA
- CAALFM_C502690WA (uncharacterized protein): acts upstream of or within, IEA

GO term: cellular detoxification of nitrogen compound
Any cellular process that reduces or removes the toxicity of nitrogenous compounds which are dangerous or toxic. This includes the aerobic conversion of toxic compounds to harmless substances.
Identifier: GO:0070458
Synonyms: cellular detoxification of nitrogenous compound
Parent terms: is a detoxification of nitrogen compound; is a cellular detoxification; part of cellular response to stress
